GO term: protein C-terminal S-isoprenylcysteine carboxyl O-methyltransferase activity
Species: Sus scrofa
Database: Gene Ontology annotations
Description: Catalysis of the reaction: S-adenosyl-L-methionine + protein C-terminal S-farnesyl-L-cysteine = S-adenosyl-L-homocysteine + protein C-terminal S-farnesyl-L-cysteine methyl ester.
Identifier: GO:0004671
Synonyms: protein-S-isoprenylcysteine O-methyltransferase activity
Parent terms: is a protein C-terminal carboxyl O-methyltransferase activity; is a S-adenosylmethionine-dependent methyltransferase activity
Aspect: molecular function
Evidence codes: IBA biological aspect of ancestor; IEA electronic annotation

Genes annotated directly (1):
- ICMT (isoprenylcysteine carboxyl methyltransferase): enables, IEA; IBA
